# hsa-miR-1183

Organism: Homo sapiens
Source: Harmonizome dataset TargetScan Predicted Nonconserved microRNA Targets
Set type: microRNA
Association: target gene-microRNA associations predicted using nonconserved miRNA seed sequences
Measurement: association by computational motif search

microRNA 1183. microRNAs (miRNAs) are short (20-24 nt) non-coding RNAs that are involved in post-transcriptional regulation of gene expression in multicellular organisms by affecting both the stability and translation of mRNAs. miRNAs are transcribed by RNA polymerase II as part of capped and polyadenylated primary transcripts (pri-miRNAs) that can be either protein-coding or non-coding. The primary transcript is cleaved by the Drosha ribonuclease III enzyme to produce an approximately 70-nt stem-loop precursor miRNA (pre-miRNA), which is further cleaved by the cytoplasmic Dicer ribonuclease to generate the mature miRNA and antisense miRNA star (miRNA*) products. The mature miRNA is incorporated into a RNA-induced silencing complex (RISC), which recognizes target mRNAs through imperfect base pairing with the miRNA and most commonly results in translational inhibition or destabilization of the target mRNA. The RefSeq represents the predicted microRNA stem-loop. [provided by RefSeq, Sep 2009] (NCBI Entrez Gene Database, 100302122)

Genes (398):
GDAP2, FSCB, RTL9, ZNF548, PAPOLG, CNN3, DARS1, TAF4B, MYH8, NCKAP1, LGALSL, CFAP53, CENPQ, CRYBG1, EMC2, C15orf61, F3, SMCO1, MAP3K1, XRN2, SCAMP1, FARP1, CXCL11, ZNF536, SLC40A1,
RAG1, MTRF1L, ZYG11A, KNSTRN, DLGAP2, TRA2B, VMA22, LGI1, DIP2B, SUMO4, DONSON, ACTR6, CGRRF1, SLC33A1, PSME4, XRCC5, MSTN, CSTF2T, CNOT8, CCDC102B, F2R, TLCD5, PMEPA1, MYO10, KCNJ11,
EHD4, CYP4V2, MOCS3, VWA2, ZDBF2, LRRC57, CEP57, DENND5A, SMPX, ST6GALNAC3, GTF2E1, FAM9A, MON2, OSBP2, FAM9B, ZNF587, POLR1F, MFHAS1, NHLRC2, ZNF282, TBCD, KCNH5, CGA, CD8A, FAR1,
LPAR5, SNRNP48, LGR6, GSPT2, MAP10, ZNF91, NBR1, HYOU1, ARG2, ABCB8, PTAFR, STIM2, METTL15, GOPC, DNAH11, F8, RNF14, ST6GALNAC1, SPIDR, LEKR1, RNF13, CRACD, LRRC59, OSBPL9, RBM4,
BOLL, DCLRE1B, SIRT5, FUT1, SEZ6L2, SACK1D, CHD2, ARFGAP2, ADH1B, RNF39, KLF8, ZNF417, GSTA5, BEND6, MMGT1, BMP3, CRIM1, BCHE, POPDC2, RFK, ALS2, CDR2, MSN, GCLC, TAF5L,
CCT5, SHTN1, PIP4P2, PCDH11X, PSPH, VSTM4, KCNS1, CCN3, CTSK, KDM1B, SELENOF, NETO1, HNRNPA3, ZBTB21, NPAT, FLVCR1, SCARF1, ZNF681, DYNAP, FEM1C, TAF2, ABTB3, RAB40B, DNMT3A, C5orf24,
GLRA2, GPR179, RERE, LOXL1, CORIN, HTR1F, BCLAF3, TJP1, ZNF608, LNX2, CRNKL1, CALCRL, TMEM163, CCDC170, SQLE, CYTL1, FERMT1, NPY2R, GGT7, CADPS2, MAEL, SUN1, ETNK1, SMURF2, MRTFB,
SIRAL1, CHRNE, CLDN18, ZNF347, ZBTB24, DAAM2, KCTD10, NSD2, SLC10A7, NUDT13, MTRNR2L7, PSG3, RNF170, NMNAT3, FADD, MYOC, AMACR, MBP, AHR, SMG1, CREM, CUL3, SRP19, ENTPD1, PEX3,
PDCD1LG2, MGRN1, CYBRD1, SLC35F5, CLPX, ADAM20, DNAJB9, NALCN, ARHGEF7, ANKRD33, CRLF3, OPRK1, RELCH, N4BP2, RAP2A, RAB18, BHLHE41, ELL2, COL25A1, CHRNA6, CNTLN, TRIB2, RTL5, CPNE8, CA5B,
GUF1, ATP2B3, EEPD1, ZNF257, SLC9A6, CABLES2, EXO5, VANGL2, MTMR6, IFITM1, ENY2, RBM7, ITPR1, DIRAS2, REPS2, VPS54, MYH11, SLC20A1, CCNL1, CYP26A1, KCNA3, PARPBP, ZNF813, CHMP2B, PTGER3,
CKAP2, VPS50, HMG20A, RGS17, KCTD8, CLYBL, TM2D2, CHFR, SHOC2, LY75, ZNF704, GCC1, MROH8, FAM217B, C8orf88, RNF182, CDCA4, TCF4, PFKM, BICD1, MAN1C1, CDC50B, PHKB, PDE6D, JMY,
HNRNPA2B1, INPP5F, ZNF491, MARVELD1, ZNF607, KCNA2, EXOC4, DCK, TFRC, ABAT, PSMA8, C9orf40, LIMK2, TUSC3, ETS2, EXTL2, RSRC2, PCLO, UBR3, ANKIB1, USP53, NKAIN2, DMXL2, IL20RB, BAZ1A,
VEPH1, RIOK2, CD200R1, COPA, CCDC73, PRR27, CORO2B, PDE4B, ZNF507, MEST, KRIT1, EDRF1, GSTA4, MPIG6B, KIAA1217, RNF111, ADAM12, GTF2H5, UBXN2B, GRAMD1C, LOXHD1, RABGGTB, PSG5, RBM24, ZPBP2,
ZKSCAN1, PLP1, ATXN2, IRS4, TXNDC15, PSG11, RBMX, EIF3J, SLC19A2, TAOK1, FAM131A, RNASE1, SLC35D3, ATP1B1, EIF1AY, CIMAP1D, C2CD4A, RPRD2, ZFP30, LGI2, ANKRD34C, SPRYD7, HEPHL1, CEACAM5, CDK13,
SUV39H2, MSRA, TCEAL5, STX12, CCDC62, PEBP1, DTHD1, HSF5, AKAIN1, MSL2, MAP2, RSBN1, LCA5, ATP6V0A2, GABPA, KIAA0040, SULT2A1, PHETA2, EGLN1, ARHGAP42, FGD1, RPE, OPA1, PCGF5, SPRY1,
USP24, RPS6KA5, RAB33B, FCRL5, ANKRD10, MTAP, PLPBP, TMEM229A, NEK7, PIK3C2G, PATE1, NFE2L3, ARID4A, PLXNC1, SNAPC1, IGFL3, HACL1, AP3S1, SUCO, STYX, GK, PSRC1, TMEM98

Link: http://www.targetscan.org/cgi-bin/targetscan/vert_70/targetscan.cgi?mirg=hsa-miR-1183
